cell migration involved in sprouting angiogenesis
Xenopus laevis, Gene Ontology annotations

The orderly movement of endothelial cells into the extracellular matrix in order to form new blood vessels involved in sprouting angiogenesis.

Identifier: GO:0002042
Parent terms: is a blood vessel endothelial cell migration; part of sprouting angiogenesis
Aspect: biological process
Evidence codes: IEA electronic annotation

Genes annotated directly (2):
- srf.L (serum response factor L homeolog): acts upstream of or within, IEA
- srf.S (serum response factor S homeolog): acts upstream of or within, IEA
